RCC-JF
Homo sapiens, Harmonizome dataset Sanger Dependency Map Cancer Cell Line Proteomics

cell line derived from kidney (Catalogue of Somatic Mutations In Cancer)

Link: https://cellmodelpassports.sanger.ac.uk/passports/SIDM00818
Set type: cell line
Association: gene-cell line associations by differential expression of genes across cell lines
Measurement: protein expression by mass spectrometry

Higher abundance (99):
PPME1, CNDP2, TRMT1L, DNM2, NOP53, FLJ31662, PARD3, SIRPA, ATXN10, YWHAH, GFPT1, RRAD, ITGB3, COG7, SLC4A4, EFCAB5, PLEKHA5, CASP8, METTL2B, PGM3, PHLDB1, DERA, FLII, AKR1B1, GPD2,
LINC00919, IRAK1, COPG1, PLEKHA2, PLCB4, TLN1, NIT2, PRPS1, VCAN, GBF1, BMP2K, GLS, SYT6, TMEM132A, ANXA4, WDR55, CD70, PLAA, DCTN4, DNM3, MACF1, CENPB, RAB28P1, GLS2, RASA1,
FARP1, EREG, UBA6, CTSD, METAP1, QPRT, PEG10, PAWR, NNMT, SH3GL1, PDXK, PFKP, RXRB, COL4A2, EHD4, RDX, ZNF346, KBTBD11, APOL2, ABCC4, TP53BP2, IFT22, TJP1, DHX57, EPS8L2,
MEAF6, PDZD11, MIR6812, AMPD2, ALDH16A1, RIC8A, HNRNPLL, ECHDC1, RBPMS, HOMER3, EML2, TPM1, PDZK1, BLOC1S4, IAH1, COPZ1, LTV1, IKBIP, CRYZ, RNASET2, ACLY, NPLOC4, IL18R1, NMRK2

Lower abundance (99):
LSM5 DDX51 SDHB DHX36 SLMAP MFAP1 SAP18 CD276 MXRA7 ME3 TOP2B RBM25 DHX30 HNRNPA2B1 TAF10 SF3B6 TLK2 TDP2 GLA FYTTD1 MED19 PNN NOP58 HNRNPC FAM162A
ANAPC16 PABPN1 BCLAF1 USP39 RNF2 TTTY16 INCENP RBM8A DIDO1 BAG4 LSG1 MTHFD2 DDX24 SPP2 SPTBN2 SNRPD3 HAUS7 PCYOX1 NHP2 SF3B1 EED YEATS2 PBX3 BRD2 NOP56
AIRIM SSRP1 HP1BP3 MIER1 ERH STX8 INTS2 TAF4 NNT SRSF7 SMC5 CAMK2D SRSF5 ANKZF1 EP400 RND3 FBLL1 THOC2 ALPK3 HNRNPR C2CD5 SAP30 SUPT16H EXOSC7 CHD2
RDH11 RBM6 EVPL SRSF10 STAG2 SNRNP40 ALDH5A1 GMEB1 MRGBP TMEM120A GPATCH8 MED12 ZMYM2 ACIN1 AIFM2 TBC1D10A HNRNPM FABP5P11 MGAT2 FAM8A1 CSTF2 KNOP1 VRK3 SFSWAP
